Disease: reading disorder
Species: Caenorhabditis elegans
Database: Alliance of Genome Resources disease annotations
Description: A learning disability involing difficulty reading resulting primarily from neurological factors which affect any part of the reading process.
Identifier: DOID:13365
Synonyms: reading disorders
Parent terms: is a learning disability
Child terms with annotated genes: dyslexia (5)
Evidence codes: IEA electronic annotation

Associated genes (1):
- nlr-1 (Neurexin like receptor 1): implicated via orthology, IEA based on CNTNAP2 (Hsa)

Further genes annotated to more specific terms (5):
orai-1, stim-1, C06C3.3, zyg-8, fkh-7
